hydrolase activity, hydrolyzing N-glycosyl compounds
Candida parapsilosis CDC317, Gene Ontology annotations

Catalysis of the hydrolysis of any N-glycosyl bond.

Identifier: GO:0016799
Parent terms: is a hydrolase activity, acting on glycosyl bonds
Child terms with annotated genes: DNA N-glycosylase activity (5)
Aspect: molecular function
Evidence codes: IEA electronic annotation

Genes annotated directly (2):
- CPAR2_104990 (trifunctional uridine nucleosidase/nicotinamide riboside hydrolase/nicotinic acid riboside hydrolase): enables, IEA
- FPG1 (Fpg1p): enables, IEA

Further genes annotated to more specific terms (4):
- CPAR2_101630 (mismatch-specific DNA-glycosylase)
- CPAR2_206120 (uncharacterized protein)
- CPAR2_406980 (DNA-3-methyladenine glycosylase II)
- NTG1 (bifunctional N-glycosylase/AP lyase)
